MP_DECREASED_VASCULAR_ENDOTHELIAL_CELL_PROLIFERATION
Mus musculus, MSigDB 2026.2.Mm, Mammalian Phenotype Ontology

decrease in the expansion rate of any vascular endothelial cell population by cell division

Exact source: MP:0020316

Members (9):
Git1 Nostrin Rac2 Nrarp H2ax Anxa1 Hprt1 Sdc2 Adamts7
